Organism: Homo sapiens
Source: Harmonizome dataset Rummagene Transcription Factor Associations 2026
Set type: transcription factor
Association: gene-transcription factor associations from automated text-mining of biomedical literature
Measurement: association by text-mining

Genes (60):
ADAP2, ALDH6A1, ANKRD65, APIP, BPIFB1, BUD13, C1GALT1C1, CAMSAP2, CENPA, CHMP5, CRYM, DAPK3, DNAJC22, ENOPH1, FASTKD1, FOXQ1, GID8, GLOD5, HECW2, HSD17B8, IFIT3, ITPR2, LONRF2, LSR, METTL2A,
MINPP1, MKRN1, MZB1, NMB, NSUN4, NUDT16L1, NUF2, PLOD1, PLPP2, POLL, PPFIA3, PTGES, PUSL1, QPCT, RAB27A, RHOBTB1, RSPRY1, SCMH1, SCRN1, SEC22C, SH3RF1, SHROOM4, SLC9A5, SPINT1, SRPK1,
ST3GAL3, TBC1D16, TGDS, THUMPD1, TIMCC, TPD52L1, TSPAN31, ZC3HC1, ZNF282, ZSCAN29

Set: PMC12486367-Supplementary_Data2.pdf-123-ZNF688_ZNF688
Study: PMC12486367
